Organism: Macaca mulatta
Source: Gene Ontology annotations
Aspect: biological process
Evidence codes: IEA electronic annotation

Genes annotated directly (2):
- SNX3 (sorting nexin 3): involved in, IEA
- SNX12 (sorting nexin 12): involved in, IEA

GO term: negative regulation of early endosome to late endosome transport
Any process that stops, prevents or reduces the frequency, rate or extent of early endosome to late endosome transport.
Identifier: GO:2000642
Parent terms: is a negative regulation of intracellular transport; is a regulation of early endosome to late endosome transport
Regulates: negatively regulates early endosome to late endosome transport
